Congenital secretory diarrhea, sodium type (disorder)
Homo sapiens, DisGeNET, all sources

UMLS: C0267663
Class: Congenital Abnormality

Score 0.3 or more (3):
SPINT2, SLC9A3, GUCY2C

Score 0.1 to 0.3 (1):
- SLC9A3-AS1 (SLC9A3 antisense RNA 1)

Score below 0.1, mostly text-mined (14):
- SST (somatostatin)
- CALR (calreticulin)
- NR3C1 (nuclear receptor subfamily 3 group C member 1)
- HGF (hepatocyte growth factor)
- MT-CO2 (mitochondrially encoded cytochrome c oxidase II)
- NPR3 (natriuretic peptide receptor 3)
- PTGS2 (prostaglandin-endoperoxide synthase 2)
- SLC9A1 (solute carrier family 9 member A1)
- SLC9A2 (solute carrier family 9 member A2)
- SLC9A5 (solute carrier family 9 member A5)
- TRIM21 (tripartite motif containing 21)
- SLC9A8 (solute carrier family 9 member A8)
- SERPINA13P (serpin family A member 13, pseudogene)
- MTCO2P12 (MT-CO2 pseudogene 12)
